WDR82
Homo sapiens, miEAA, miRTarBase mature

microRNAs (37):
- hsa-miR-1207-5p
- hsa-miR-129-5p
- hsa-miR-155-5p
- hsa-miR-17-5p
- hsa-miR-193a-3p
- hsa-miR-193b-3p
- hsa-miR-19a-5p
- hsa-miR-19b-1-5p
- hsa-miR-19b-2-5p
- hsa-miR-30a-3p
- hsa-miR-30a-5p
- hsa-miR-30b-5p
- hsa-miR-30c-5p
- hsa-miR-30d-5p
- hsa-miR-30e-5p
- hsa-miR-3672
- hsa-miR-3910
- hsa-miR-4302
- hsa-miR-4423-5p
- hsa-miR-4711-5p
- hsa-miR-4747-5p
- hsa-miR-4763-3p
- hsa-miR-5094
- hsa-miR-5196-5p
- hsa-miR-541-3p
- hsa-miR-605-3p
- hsa-miR-6501-5p
- hsa-miR-654-5p
- hsa-miR-6721-5p
- hsa-miR-6733-3p
- hsa-miR-6864-3p
- hsa-miR-6879-5p
- hsa-miR-6885-3p
- hsa-miR-744-3p
- hsa-miR-8055
- hsa-miR-92b-3p
- hsa-miR-9500
